Organism: Homo sapiens
Source: Harmonizome dataset Roadmap Epigenomics Histone Modification Site Profiles
Set type: histone modification site profile
Association: gene-histone modification site profile associations by modification of histone near gene in cell or tissue
Measurement: histone DNA-binding by ChIP-seq

Genes (29):
- MIR125B2 (microRNA 125b-2)
- ASB2 (ankyrin repeat and SOCS box containing 2)
- EIF3IP1 (eukaryotic translation initiation factor 3 subunit I pseudogene 1)
- OR9G9 (olfactory receptor family 9 subfamily G member 9)
- MRS2P2 (MRS2 pseudogene 2)
- ZMYM6 (zinc finger MYM-type containing 6)
- OR9G1 (olfactory receptor family 9 subfamily G member 1)
- ZNF331 (zinc finger protein 331)
- FBXO39 (F-box protein 39)
- SNORD115-3 (small nucleolar RNA, C/D box 115-3)
- PCDHGB4 (protocadherin gamma subfamily B, 4)
- LOC283914
- PEG3-AS1 (PEG3 antisense RNA 1)
- GIMAP4 (GTPase, IMAP family member 4)
- OR10H4 (olfactory receptor family 10 subfamily H member 4)
- HSP90AA6P (heat shock protein 90 alpha family class A member 6, pseudogene)
- ROCK1P1 (Rho associated coiled-coil containing protein kinase 1 pseudogene 1)
- GVINP1 (GTPase, very large interferon inducible pseudogene 1)
- LINC00113 (long independently transcribed non-coding RNA 113)
- ZNF404 (zinc finger protein 404)
- ZNF479 (zinc finger protein 479)
- KDM3A (lysine demethylase 3A)
- OR5M9 (olfactory receptor family 5 subfamily M member 9)
- ZNF137P (zinc finger protein 137, pseudogene)
- MSL3B (MSL complex subunit 3B)
- ZNF418 (zinc finger protein 418)
- MTRNR2L7 (MT-RNR2 like 7 (pseudogene))
- MIR617 (microRNA 617)
- OR1F2P (olfactory receptor family 1 subfamily F member 2 pseudogene)

Set: H3K9me3_CD8 Memory Primary Cells
